Disease: progressive osseous heteroplasia
Species: Xenopus laevis
Database: Alliance of Genome Resources disease annotations
Description: A syndrome characterized by infantile onset of dermal ossification followed by progressive bone formation in skeletal muscle and deep fascia that has material basis in heterozygous loss of function mutation in the Gs-alpha isoform of the GNAS gene on chromosome 20q13.32.
Identifier: DOID:0111535
Synonyms: cutaneous ossification; ectopic ossification familial type; familial ectopic ossification; osteodermia; osteoma cutis; osteosis cutis
Parent terms: is a autosomal dominant disease; is a syndrome; is a Metabolic Bone Diseases; is a Heterotopic Ossification; is a Genetic Skin Diseases
Evidence codes: IEA electronic annotation

Associated genes (9):
- sparc.L (secreted protein, acidic, cysteine-rich (osteonectin) L homeolog): marker via orthology, IEA based on SPARC (Hsa)
- bmp4.L (bone morphogenetic protein 4 L homeolog): marker via orthology, IEA based on BMP4 (Hsa)
- sparc.S (secreted protein, acidic, cysteine-rich (osteonectin) S homeolog): marker via orthology, IEA based on SPARC (Hsa)
- gnas.L (GNAS complex locus L homeolog): implicated via orthology, IEA based on GNAS (Hsa)
- gnas.S (GNAS complex locus S homeolog): implicated via orthology, IEA based on GNAS (Hsa)
- bmp4.S (bone morphogenetic protein 4 S homeolog): marker via orthology, IEA based on BMP4 (Hsa)
- ctnnb1.S (catenin beta 1 S homeolog): marker via orthology, IEA based on CTNNB1 (Hsa)
- ctnnb1.L (catenin beta 1 L homeolog): marker via orthology, IEA based on CTNNB1 (Hsa)
- bglap.S (bone gamma-carboxyglutamate protein S homeolog): marker via orthology, IEA based on BGLAP (Hsa)
